Organism: Homo sapiens
Source: Harmonizome dataset DepMap CRISPR Gene Dependency
Set type: cell line
Association: gene-cell line associations by sensitivity of cell line to gene knockdown
Measurement: relative cell proliferation

Genes (905):
HIVEP2, CDKN2A, RIPPLY3, PATL2, ITPKB, B4GALT4, GNPAT, BCR, DENND1A, HEPACAM, SPATA2L, ABL1, BMI1, HHEX, GRAP2, CD93, KCTD17, PLA2G1B, PHC2, MTMR2, SYNPO, NEURL2, CBFA2T3, LIMA1, BABAM1,
UBE2E1, APOL2, MMUT, MANEAL, CACNA2D1, ABCC12, CDYL, SLC15A2, FUT3, DHRS9, TMEM181, TCF21, RBMXL3, LSS, DES, CDK5RAP1, SLC17A1, ZNF138, CD70, SMPD1, KLHL21, ABCA3, MAML3, SGSM2, DGKD,
TMEM52B, GATA1, SLAIN1, CLTA, PDZD8, ADH6, TACO1, STAT5B, CPO, CNR2, AQP5, OR4C13, UBR7, DTD1, CBX8, ENTREP2, ARID3B, UCHL1, FGF22, CYB5D1, JARID2, DRP2, IL1R2, TTC8, FAM169A,
ADAM15, KRT71, LINGO1, ZFPM1, ARRDC4, FGD3, VASP, ZNF177, KCNV1, MOB2, PM20D2, SLFN12, CHRNA3, KHDC1, DDX60, GOLGA7, DMXL1, FCRL2, DCUN1D3, DAB1, ANGPTL4, DEF8, FUT9, OR1E1, TXNIP,
RHEBL1, AGGF1, WNK4, GLP2R, ZNF266, KRT10, ARAP2, PLEKHF2, CDHR4, PTPRA, ZNF770, FKBP7, SPATA16, ETV6, OR10K2, NEUROG3, ECEL1, DNASE1L3, MTR, RUNX1, LYN, ATP6V0E2, SPEG, HSPA4, METTL5,
TNRC18, CXCR5, TNRC6A, OSR1, GYPA, MTF2, STEAP3, MTMR14, PPP3CA, RNF38, SIGLEC10, TMEM129, NANS, MSL2, PAQR8, KRT9, CAMK4, GAB2, MPLKIP, ZNF253, GHR, H2AZ2, ZNF768, PRPSAP2, HDAC7,
ASB14, BPIFA1, ZBTB2, GRIN2B, CCDC183, SPINK8, ZNF671, NHLH1, CHCHD7, MYO1F, ALOX12B, SLC38A11, GPR151, OTUD3, ZNF442, TNIK, TNF, PHIP, ZNF260, RD3L, GYS1, CUX2, GPR62, THEMIS2, TALDO1,
PLCL2, RNASE13, GPLD1, GTF2IRD1, CSNK1D, SPATA32, FOXE3, ASB15, ZNF706, WFDC10A, MFSD6, BRD9, PRR23A, ATP9A, CDC34, OR52A5, OAT, FUNDC2, CPVL, ANKRD44, PCDH17, RPEL1, SOX4, MUCL3, TMEM86B,
JRKL, DNAJA2, DXO, NICOL1, UNC93A, SPINK7, RUNDC3B, ABCC10, MIER1, SMPX, MAFG, KRTAP4-8, GALNT15, CCDC182, CENPB, CA10, EN2, LARP6, PPBP, RBFA, RUNDC1, ARL10, GPR153, MROH7, NGFR,
VTN, PHF6, FBXO31, TPSD1, DLG3, STOML2, CTCFL, LCE4A, GNAI3, MSANTD3, CRYM, HBP1, CCDC166, SRPK2, GSC2, TNFRSF10A, B3GAT2, SPATA2, TPCN2, PARP15, KCNH4, GPT2, GAPVD1, GCK, CDA,
UGT1A3, XKR8, IGFBP4, DYNLT2, PRAG1, BTBD6, ZMIZ1, TRAF3IP3, TTYH2, MARCHF2, GSDMB, PPP3R1, ZNF408, EVC2, TRIM49D1, TMEM126A, PTCHD1, STX17, DNAJC6, MGMT, ASTN1, ZNF83, LRRD1, DHRS1, OR2M2,
DYRK2, SPMIP2, GLB1, INPPL1, SLC9A8, IGSF21, ROR1, RHOV, SLC2A3, CLUH, MLPH, DGUOK, AFF3, COQ10B, MGST3, ADAM19, HROB, C10orf67, HTR4, RGS16, GPR101, DCAF5, STK36, MGAT5, TCEAL8,
MOSMO, CD320, EPB41L2, PREPL, TBATA, PHC3, FOXL2NB, MBD3, CRAT, TMEM186, PSD2, KCNS1, CSHL1, ARHGAP44, UBASH3A, SHPK, KICS2, SMYD4, TCF3, UBE2Q2, GAN, GPR135, NCK1, PYCR1, LIMK2,
PXK, ADM, ADAM9, VCAM1, ZC3H10, TTC9, OR8I2, RCVRN, SMCHD1, NETO1, TCEANC2, EPB41, ZNF268, ANO1, GPR173, SLC19A1, CLDN8, RAF1, RAI14, PCDHA1, KLF13, GRAMD1B, EEIG2, DSPP, ZMYND10,
CPA3, C14orf180, OCA2, PITPNA, CIMAP1A, GUCY1A2, MAP7D3, SLC13A3, ANKRD39, ATRX, KCNK12, AP3B2, ANP32D, SLCO4C1, ZBED3, VIPAS39, ZSCAN23, LANCL3, PNRC2, CD1A, PDIA2, SLITRK5, CFC1B, SMARCC1, MYO7B,
PRM2, AFF1, OR10J5, NBR1, MAS1, HFE, BARHL2, ELF4, REM2, CCDC71L, SHROOM3, CNOT4, CCDC85A, FAAH, CENPV, BCL9, CMTR2, OR2A14, LGALS12, VPS33B, TSPAN5, CHIA, SMIM24, STAC2, CTRL,
VSTM4, CHST14, MESP2, OR6C1, TOP2B, TMEM238, CCAR2, CARD19, TUBB4A, KLF9, FAM222B, SRA1, GATAD1, COX14, DMRTA1, SCGN, LY9, TNFSF13B, GADD45A, DCLK2, UGT2A3, IRX3, SIRT7, OR8B4, ZNF652,
CBX5, MME, FN3K, PRR12, S100Z, SSX3, H1-5, SH2D4B, SMARCC2, LMO2, EDRF1, ETFRF1, OR5C1, ITPRIPL2, NT5C, ST3GAL3, DLK1, TMTC2, C19orf81, AADACL4, H2AP, RASIP1, UQCC1, USP3, SPMIP6,
VPS8, MATN1, MYOT, CBX2, CMKLR1, CNGB1, PWWP2B, TOX, SOS1, IVL, OR2C3, SHC1, WSB2, MYB, CACUL1, TGFBRAP1, ZNF234, ADAMTSL5, HIF1AN, NAT1, EBAG9, TSPOAP1, ZCCHC4, GPIHBP1, SP1,
SLC25A34, ADHFE1, GGT6, BCL11A, EML5, TSPO, ZNRF2, LEPROT, KYAT3, BABAM2, LHCGR, TJP3, PLG, PTGES, KANK3, TAS2R16, ZNF677, CNTLN, C17orf67, CHD2, OR4X1, ASGR1, UNC119B, MTF1, BOLA1,
VEZF1, COL4A1, CCL21, BNIPL, PRDM9, SERPINA4, DCP2, EHHADH, GFI1B, CSNK1G1, NR2F6, ARHGEF11, FAM13A, XTBD1, EPC1, CALB2, NDUFB5, SDC3, RAPGEF2, ARMCX2, ASPHD2, RAB11B, SPNS2, NDUFA5, CRACR2B,
DNAJC30, MEF2C, OR51F2, SPATA3, MT1HL1, ZNF410, RNF144A, NDUFAF7, ACKR3, IRF7, C9orf40, SLC31A1, LIAT1, AMPH, WIPI2, KDM4E, TCEAL9, MTIF2, ASXL3, DOP1A, TTC22, CCDC185, NDUFA9, TNN, RNF2,
OR2D2, VSTM2B, ZBTB7A, NSRP1, RERGL, EFHD1, C2orf80, LTN1, GGNBP2, CNBP, C9orf153, PKHD1L1, MTERF4, FEM1C, CGNL1, PRMT3, TDRD5, ANKRD17, SP100, OSGIN2, DCAKD, REEP4, DCAF16, LDB1, GLB1L,
ZNF785, NFKBIB, TAAR6, B2M, PDZD2, INO80E, MYEOV, MLX, PAXIP1, CCL3L3, IFIT5, COX8A, LTB, PTGES3, POR, CCN1, CCDC167, PARM1, POU2F3, QRFP, MYO9B, ZNF215, ZFP36L2, TENT5A, DUOX1,
MEF2A, ADCY10, METRN, NKX1-2, EML1, ATF3, PTGFR, CIMAP1D, GABRG3, FOCAD, LEP, OSBP2, C7orf33, DENND4A, CAMSAP1, CCDC122, KRT24, OR4P4, EMD, MIPOL1, DCSTAMP, MOV10L1, UBE2J2, TMSB4X, CSF3,
AQP6, TEX26, VIPR2, TRIR, SIPA1, RPS6KB1, EED, FAH, DRD4, GZMA, CEP83, KISS1, PTN, TIGD7, FMC1, KDM1A, SNX27, RHOD, RC3H1, NDUFAF6, TTC9C, SGSM3, PET117, MTA2, OBSL1,
ZDHHC11, STRN3, SYNCRIP, CRIP3, ADD2, NPAP1, ALDH1A1, PPOX, ATG13, UGGT2, TRPC4, PICALM, FAM184A, NTM, SMARCD2, MISO1, PEX13, NSUN5, EDN3, EXOC4, ATP6V0A1, PAGR1, C6orf136, CIMAP3, AKAP7,
KCTD3, ITM2A, PCP2, ARL5B, SHISA4, DNAI3, SRSF12, KIF6, NALCN, DHX40, ZNF687, CENPQ, LRRC30, GTF2H5, DRGX, MRPS33, SGCZ, PABPN1L, CTDSPL2, CISD1, BCL7A, HMGXB3, SLC26A7, ZMIZ2, RCN2,
CSMD1, MRPS30, CIRBP, GLT1D1, DMAC1, ECSIT, MED13L, FCGRT, IL1A, LAMP1, CCDC85C, SLCO5A1, DLX6, KMT2A, MMAB, HIGD2A, TAF4, KRTAP12-2, UQCR11, ZNF644, RALGDS, RNF121, DCST1, BICDL1, PTP4A2,
ALX1, PLXNA4, SLC38A2, FRRS1L, CAB39, VPS29, NFE2, DAZL, CLU, ANKRD27, ACBD3, UQCC6, ENTPD1, HP1BP3, LRIG3, OTOA, EDC4, HMBOX1, CAMK1D, POFUT4, OR52N4, CENPO, FKBP14, MEDAG, CLYBL,
PDE9A, SDHA, ARHGAP1, ZNF800, ZNF799, NUDT16L1, CLDN2, ANKRD11, TRIML1, BRD7, GRAMD4, OR1N2, LRAT, MALSU1, APCS, PHOSPHO2, EIF2AK4, TMUB1, OR2L3, HLA-G, STRN, NCR3, MARVELD2, CBFA2T2, TBX22,
BCL2L10, AMBRA1, KASH5, FBXL2, PCCA, ZNF705B, GBP4, KCNH2, PLAC8, EPC2, SKAP2, HTRA1, ELAPOR1, PBX2, CLK2, AXIN1, WFDC5, COX19, MAS1L, VMA21, ZNF865, GPC4, ANAPC13, RTL8C, COX15,
PARVB, QRICH1, IRF2BP2, MAPK1IP1L, TBPL1, OR4D2, MRM2, PPM1N, HSF5, MMGT1, LOXL2, WFDC13, RARA, EHD2, AICDA, ST7L, MTMR10, KAT7, MRPL42, GCSH, BAG6, EBPL, C1orf53, ZNF592, CD180,
KCTD6, PIP5K1C, ZFR, TMEM91, KLB, PLA2G12A, NEIL2, ACTR5, MACROH2A1, CLBA1, COQ3, USH1C, INAVA, AQP1, AMIGO3, FAM171A1, OR13G1, SCO1, MARCHF3, WDR59, ELF2, ZNF225, ZNF638, OR11L1, FAM219B,
VWA1, CERKL, MYO18B, OR1A1, ITGA2, IL12A, OR5F1, MYOM3, TUBB3, TCTN2, MORF4L1, MMP16, NLK, SPATS2L, RRAS, NR1D1, RIC8B, IFNGR2, SESN3, CACNA1D, ABCG1, PRSS8, SAMD3, OR2M4, LZIC,
MAL, HARS2, HTT, AP4B1, UQCC2, PPP1R3A, KRTAP19-8, SLC10A1, SLC7A1, OGDHL, BEGAIN, STRIP1, TIGD5, CYP26B1, RNASET2, METTL21C, TMEM61, ANKRD65, OPRK1, PSG5, CPNE5, DPP7, STAP2, CLEC2D, UCN,
OSBPL10, CBLL1, CARNMT1, CHP2, RDH10

Gene list: KU812
Link: https://depmap.org/portal/cell_line/ACH-000074
